Organism: Homo sapiens
Source: ChEA3 tissue library, brain
Content: genes co-expressed with the factor in samples of this tissue

Co-expressed genes (300):
KCNT1, RGS11, CACNA1A, SLC6A7, CKMT1B, GRIN1, CAMK2B, SPTBN4, CORO6, ABTB1, GALNT9, PPFIA4, PDIA2, ABCC8, MCF2L, VWA5B2, SYCE1, UNC5A, ADAM11, CABP1, SCN1B, PLCH2, ZFYVE28, PKD1, RAP1GAP,
PRRT1, SOHLH1, SRCIN1, SRRM3, TNK2, RBFOX3, RPH3A, NPIPA1, GABRD, KNDC1, IQSEC3, DNM1, AP1G2, KIFC2, EPHB6, STXBP1, SLC12A5, CBX7, RP5-1187M17.10, SNCB, SLC8A2, PTK2B, CHRD, KCNH3, VIPR1,
AP3B2, IQSEC2, PHYHIP, STX1B, SYN1, DMTN, AC138969.4, SLC17A7, TLE2, MT-ND2, CACNA1I, TUBB4A, FBXO44, RNF112, LGI3, YPEL3, FAIM2, RASGRF1, CNTNAP1, ALS2CL, ANKRD24, NPTX1, PACSIN1, CAMKK2, CNNM1,
GRIN2C, CPLX1, HR, PRRT2, WBP2, MICAL2, SIRPA, CAMTA2, RUNDC3A, MAPK8IP3, GOLGA7B, SYT7, SYNGR1, DGKZ, HID1, CDH22, CYP46A1, NPM2, ATP2B3, KCNC3, TPPP, PNMA3, STAC2, TMEM59L, KCNJ9,
RAB26, CAMKK1, NOXA1, LMTK1, TSPYL2, AIFM3, SLC22A17, JPH4, CEND1, ATP6V1G2, LGI4, NCDN, FBXL16, GPR162, YPEL4, CES4A, GNAO1, PRKCG, KCNAB2, KLC2, OGDHL, CKMT1A, NEURL1, MROH1, IGSF8,
SCAMP5, DNAJB2, SLC6A17, PRKAR1B, MAPK8IP2, RAPGEFL1, LYNX1, BEGAIN, COBL, CPLX2, AJM1, NR1D1, CLIP3, RHBDL1, MINK1, PPP2R2C, KRT17P1, STX1A, CTSF, CACNG8, ARHGEF25, HSF4, ITPK1, ABCA2, KCNC1,
HCN2, ZNF385B, TPCN1, ENO2, ATP2B2, PTGDS, TMEM178A, SCN2B, MGLL, TMEM130, ARHGDIG, FAM153B, FAM153A, CA4, GRAMD1B, NRGN, CA11, SEC14L5, ECHDC2, CDK18, TNFSF12, CPNE9, SLC6A1, NIPAL3, TLE5,
SLC30A3, HRH3, SYP, MAP3K10, GABBR1, EEF1A2, DPP7, ATP1B2, NDRG4, PPIP5K1, LMTK3, AGAP3, PITPNM3, SH3GL2, TRANK1, CRACDL, TOM1L2, ALDOC, KCNK1, SNPH, MT-ND3, ARHGEF4, PNPLA7, DLGAP3, GRIPAP1,
ACAP3, TMEM151B, JPH3, PRKCZ, SPOCK2, GRM4, DPP6, PSD, CC2D1A, MAPRE3, PLEKHG5, PITPNM2, SNX32, TSPOAP1, BRSK1, SHANK1, TNXB, PIP5K1C, YJEFN3, AC255361.1, RAB3A, PNMA8B, PDE4A, HRH2, ST8SIA5,
IQSEC1, ADAP1, VAMP2, TRIM9, SULT4A1, KCNIP2, AGAP2, FBXO41, KIAA0513, HAPLN4, NGEF, CRHR1, CCDC88B, ADGRB1, JAKMIP3, NTM, TESPA1, TSPAN7, NRXN2, RBFOX1, MT-ND4L, ROGDI, MAST1, CHD5, NDRG2,
FXYD1, FMNL1, NFIX, PANX2, ZBTB4, B3GAT1, SHISA7, BIN1, KIF5A, SPRYD3, MYH14, NAPA, ASPNAT, TTC9B, SNAP91, LPCAT4, ATP1A3, SLC22A31, FN3K, SHISA8, MT-ND1, EXTL1, CAMK2G, CELF4, ANKH,
PIANP, ST6GALNAC6, SYT12, MT-ND4, LMAN1L, CACNA1B, SYT5, NISCH, TUBGCP6, SPTB, N4BP2L1, CHGB, SEMA3G, TEF, PNCK, SEPTIN4, TNFRSF25, MEF2D, WSCD2, PPP2R5B, APBB1, GAS7, SEPTIN5, CPNE5, SV2A

Transcription factor: MLXIPL (MLX interacting protein like)
